Gene set: acss2
Species: Homo sapiens
Database: Harmonizome dataset GeneRIF Biological Term Annotations
Description: acyl-CoA synthetase short-chain family member 2. This gene encodes a cytosolic enzyme that catalyzes the activation of acetate for use in lipid synthesis and energy generation. The protein acts as a monomer and produces acetyl-CoA from acetate in a reaction that requires ATP. Expression of this gene is regulated by sterol regulatory element-binding proteins, transcription factors that activate genes required for the synthesis of cholesterol and unsaturated fatty acids. Alternative splicing results in multiple transcript variants. [provided by RefSeq, Jul 2009] (NCBI Entrez Gene Database, 55902)
Set type: biological term
Association: gene-biological term associations from literature-supported statements describing functions of genes
Measurement: association by literature curation

Genes (2):
- EPAS1 (endothelial PAS domain protein 1)
- ACSS2 (acyl-CoA synthetase short chain family member 2)
